pyrimidine-containing compound salvage
Rattus norvegicus, Gene Ontology annotations

Any process that generates a pyrimidine-containing compound, a nucleobase, nucleoside, nucleotide or nucleic acid that contains a pyrimidine base, from derivatives of them without de novo synthesis.

Identifier: GO:0008655
Parent terms: is a metabolic compound salvage; is a pyrimidine-containing compound biosynthetic process
Child terms with annotated genes: pyrimidine nucleotide salvage (7); thiamine salvage (1)
Aspect: biological process
Evidence codes: IEA electronic annotation

Genes annotated directly (1):
- Uckl1 (uridine-cytidine kinase 1-like 1): involved in, IEA

Further genes annotated to more specific terms (7):
Cda, Nme6, Tpk1, Uck1, Uck2, Upp1, Upp2
